Organism: Homo sapiens
Source: HGNC gene groups

Members (2):
- AGTR1 (angiotensin II receptor type 1)
- AGTR2 (angiotensin II receptor type 2)

Gene group: Angiotensin receptors (AGTR)
The angiotensin receptors are a class of G protein-coupled receptors with angiotensin II as their ligands. They are important in the renin-angiotensin system : they are responsible for the signal transduction of the vasoconstricting stimulus of the main effector hormone, angiotensin II.
Identifier: HGNC group 221
Parent terms: subgroup of Peptide receptors
